Down syndrome
Danio rerio, Alliance of Genome Resources disease annotations

A chromosomal duplication syndrome that is characterized by flat-looking facial features and weak muscle tone (hypotonia) in infancy and is caused by trisomy of all or a critical portion of chromosome 21 and is associated with intellectual disability.

Identifier: DOID:14250
Synonyms: 47,XX,+21; 47,XY,+21; complete trisomy 21 syndrome; Down's syndrome; Down's syndrome - trisomy 21; Downs syndrome
Parent terms: is a intellectual disability; is a Trisomy; is a Multiple Abnormalities
Child terms with annotated genes: transient myeloproliferative syndrome (2); myeloid leukemia associated with Down Syndrome (2)
Evidence codes: IEA electronic annotation

Associated genes (65):
- actr1b (actin related protein 1B): marker via orthology, IEA based on ACTR1A (Hsa)
- arpc4 (actin related protein 2/3 complex, subunit 4): marker via orthology, IEA based on ARPC4 (Hsa)
- arpc4l (actin related protein 2/3 complex, subunit 4, like): marker via orthology, IEA based on ARPC4 (Hsa)
- bnip1a (BCL2 interacting protein 1a): marker via orthology, IEA based on BNIP1 (Hsa)
- bnip1b (BCL2 interacting protein 1b): marker via orthology, IEA based on BNIP1 (Hsa)
- brip1 (BRCA1 interacting DNA helicase 1): marker via orthology, IEA based on BRIP1 (Hsa)
- cbsa (cystathionine beta-synthase a): implicated via orthology, IEA based on CYS4 (Sce)
- cbsb (cystathionine beta-synthase b): implicated via orthology, IEA based on CYS4 (Sce)
- ctss1 (cathepsin S, ortholog 1): marker via orthology, IEA based on CTSS (Hsa)
- ctss2.1 (cathepsin S, ortholog2, tandem duplicate 1): marker via orthology, IEA based on CTSS (Hsa)
- ctss2.2 (cathepsin S, ortholog 2, tandem duplicate 2): marker via orthology, IEA based on CTSS (Hsa)
- ctssl (cathepsin S, like): marker via orthology, IEA based on CTSS (Hsa)
- dbn1 (drebrin 1): marker via orthology, IEA based on DBN1 (Hsa)
- dcc (DCC netrin 1 receptor): implicated via orthology, IEA based on fra (Dme)
- dop1a (DOP1 leucine zipper like protein A): implicated via orthology, IEA based on pad-1 (Cel)
- dop1b (DOP1 leucine zipper like protein B): implicated via orthology, IEA based on pad-1 (Cel)
- dscama (DS cell adhesion molecule a): implicated via orthology, IEA based on Dscam1 (Dme)
- dscaml1 (DS cell adhesion molecule like 1): implicated via orthology, IEA based on Dscam1 (Dme)
- dyrk1aa (dual-specificity tyrosine-(Y)-phosphorylation regulated kinase 1A, a): marker via orthology, IEA based on DYRK1A (Hsa) | implicated via orthology, IEA based on DYRK1A (Hsa), Dyrk1a (Mmu), Dyrk1a (Rno), mbk-1 (Cel), mnb (
- dyrk1ab (dual-specificity tyrosine-(Y)-phosphorylation regulated kinase 1A, b): marker via orthology, IEA based on DYRK1A (Hsa) | implicated via orthology, IEA based on DYRK1A (Hsa), Dyrk1a (Mmu), Dyrk1a (Rno), mbk-1 (Cel), mnb (
- dyrk1b (dual specificity tyrosine phosphorylation regulated kinase 1B): implicated via orthology, IEA based on mbk-1 (Cel), mnb (Dme)
- dyrk3 (dual specificity tyrosine phosphorylation regulated kinase 3): implicated via orthology, IEA based on mbk-2 (Cel)
- ercc2 (ERCC excision repair 2, TFIIH core complex helicase subunit): marker via orthology, IEA based on ERCC2 (Hsa)
- ercc3 (ERCC excision repair 3, TFIIH core complex helicase subunit): marker via orthology, IEA based on ERCC3 (Hsa)
- fabp3 (fatty acid binding protein 3, muscle and heart): marker via orthology, IEA based on FABP3 (Hsa)
- fmr1 (fragile X messenger ribonucleoprotein 1): implicated via orthology, IEA based on Fmr1 (Dme)
- fxr2 (FMR1 autosomal homolog 2): implicated via orthology, IEA based on Fmr1 (Dme)
- gart (phosphoribosylglycinamide formyltransferase): marker via orthology, IEA based on GART (Hsa)
- gdi2 (GDP dissociation inhibitor 2): marker via orthology, IEA based on GDI2 (Hsa)
- hnmt (histamine N-methyltransferase): marker via orthology, IEA based on HNMT (Hsa)
- hspd1 (heat shock protein family D (Hsp60) member 1): marker via orthology, IEA based on HSPD1 (Hsa)
- igfbp3 (insulin like growth factor binding protein 3): marker via orthology, IEA based on IGFBP3 (Hsa)
- itsn1 (intersectin 1 (SH3 domain protein)): implicated via orthology, IEA based on Dap160 (Dme)
- itsn2a (intersectin 2a): implicated via orthology, IEA based on Dap160 (Dme)
- itsn2b (intersectin 2b): implicated via orthology, IEA based on Dap160 (Dme)
- meis1a (Meis homeobox 1 a): implicated via orthology, IEA based on CUP9 (Sce)
- meis1b (Meis homeobox 1 b): implicated via orthology, IEA based on CUP9 (Sce)
- meis2a (Meis homeobox 2a): implicated via orthology, IEA based on CUP9 (Sce)
- meis3 (myeloid ecotropic viral integration site 3): implicated via orthology, IEA based on CUP9 (Sce)
- mmp9 (matrix metallopeptidase 9): implicated via orthology, IEA based on MMP9 (Hsa)
- mthfd1a (methylenetetrahydrofolate dehydrogenase (NADP+ dependent) 1a, methenyltetrahydrofolate cyclohydrolase, formyltetrahydrofolate synthetase): marker via orthology, IEA based on MTHFD1 (Hsa) | implicated via orthology, IEA based on MTHFD1 (Hsa)
- mthfd1b (methylenetetrahydrofolate dehydrogenase (NADP+ dependent) 1b): implicated via orthology, IEA based on MTHFD1 (Hsa) | marker via orthology, IEA based on MTHFD1 (Hsa)
- mthfr (methylenetetrahydrofolate reductase (NAD(P)H)): implicated via orthology, IEA based on MTHFR (Hsa)
- napba (N-ethylmaleimide-sensitive factor attachment protein, beta a): marker via orthology, IEA based on NAPB (Hsa)
- napbb (N-ethylmaleimide-sensitive factor attachment protein, beta b): marker via orthology, IEA based on NAPB (Hsa)
- neo1a (neogenin 1a): implicated via orthology, IEA based on fra (Dme)
- neo1b (neogenin 1b): implicated via orthology, IEA based on fra (Dme)
- pcnt (pericentrin): marker via orthology, IEA based on PCNT (Hsa)
- pknox1.1 (pbx/knotted 1 homeobox 1.1): implicated via orthology, IEA based on CUP9 (Sce)
- pknox1.2 (pbx/knotted 1 homeobox 1.2): implicated via orthology, IEA based on CUP9 (Sce)
- pknox2 (pbx/knotted 1 homeobox 2): implicated via orthology, IEA based on CUP9 (Sce)
- pofut2 (protein O-fucosyltransferase 2): implicated via orthology, IEA based on pad-2 (Cel)
- rcan1a (regulator of calcineurin 1a): implicated via orthology, IEA based on RCAN1 (Hsa), rcan-1 (Cel), sra (Dme)
- rcan1b (regulator of calcineurin 1b): implicated via orthology, IEA based on RCAN1 (Hsa), rcan-1 (Cel), sra (Dme)
- rcan3 (regulator of calcineurin 3): implicated via orthology, IEA based on rcan-1 (Cel), sra (Dme)
- reln (reelin): marker via orthology, IEA based on RELN (Hsa)
- rplp0 (ribosomal protein, large, P0): marker via orthology, IEA based on Rplp0 (Rno)
- sdsl (serine dehydratase-like): implicated via orthology, IEA based on cysl-2 (Cel)
- snap25a (synaptosome associated protein 25a): implicated via orthology, IEA based on SNAP25 (Hsa)
- snap25b (synaptosome associated protein 25b): implicated via orthology, IEA based on SNAP25 (Hsa)
- sod1 (superoxide dismutase 1, soluble): implicated via orthology, IEA based on SOD1 (Hsa)
- srr (serine racemase): implicated via orthology, IEA based on cysl-2 (Cel)
- srsf4 (serine and arginine rich splicing factor 4): marker via orthology, IEA based on SRSF4 (Hsa)
- synj1 (synaptojanin 1): implicated via orthology, IEA based on Synj (Dme), unc-26 (Cel)
- tuba1a (tubulin, alpha 1a): marker via orthology, IEA based on TUBA1A (Hsa)

Further genes annotated to more specific terms (2):
gata1a, gata1b
